Gene set: LINC02509
Species: Homo sapiens
Database: Enrichr library lncHUB lncRNA Co-Expression
Set type: genes whose expression correlates most with the named gene across public RNA-seq samples
Resource: https://amp.pharm.mssm.edu/lnchub/

Genes (100):
COL6A1 HAS2 HTATSF1 CLMP MMP13 P3H3 CDH18 STX2 FOXC2 FAM216A COL5A1 FAIM2 COL6A2 DBH PTPRN AMPD2 TIAM2 WNT10B DZIP1 PAK3 DDC MAP4K4 UHRF2 TLX2 SLC18A2
STX1A CHRNB4 RGS4 DGKK TBR1 CHRNA3 SYT5 YY2 PLAUR CELF3 MAB21L1 FGF7 RTL8C PROKR1 LRRC17 C10orf88 SEZ6L2 SNAI2 PCBP3 OR9Q2 TCEAL7 ARL14EPL CCDC184 TGFB1 ACTBL2
KIF7 CDK5R2 MMP14 HS3ST3A1 NRG1 TOX2 DUSP26 LETM2 SLC18A1 L1CAM POGLUT2 PRXL2C CPA4 PRLHR SGCZ TPD52L2 CHGA NEUROD4 ALX1 TMEM158 VEGFC KCNB2 CFAP20 HES7 APCDD1L
SYT4 TBX20 KRTAP2-3 OR2M4 CHGB NT5DC2 P3H1 PDZD8 ICAM5 SYP PLPP7 HTR7 TENM3 SPIN2B COL5A3 IQCJ SLC35G2 HAND2 PHOX2B CLSTN3 ZNF584 DCBLD2 SRPX TTL CDH13
